Organism: Homo sapiens
Source: DGIdb

Targets (5):
- F2 (coagulation factor II, thrombin): TTD
- GGCX (gamma-glutamyl carboxylase): inhibitor; ChEMBL, GuideToPharmacology, TEND, TdgClinicalTrial
- SMN1 (survival of motor neuron 1, telomeric): DTC
- SMN2 (survival of motor neuron 2, centromeric): DTC
- TP53 (tumor protein p53): DTC

Compound: ANISINDIONE
